Transcription factor: FOXD4 (forkhead box D4)
Species: Homo sapiens
Database: ChEA3 tissue library, retina
Content: genes co-expressed with the factor in samples of this tissue

Co-expressed genes (300):
ACTL8, CTD-2007F2.1, AC068135.1, RP4-668E10.3, C3orf80, FOXD4L1, UROC1, DHFRP2, RP11-32P22.1, KNOP1P4, RP11-310A13.2, CNN2P10, RP11-641C17.4, SHISAL2B, RP4-668E10.2, H1-6, RP11-293G6__B.8, ROBO2P1, RPL7L1P2, NIPA2P1, RP11-173E2.1, RP11-556G22.1, TRIM51CP, RP13-225O21.5, CTD-2108O9.4,
AMN, KLRG2, IL2, RP4-735N21.1, TPMTP2, RP11-270L13.1, PGAM1P10, RP11-10A2.1, RP11-119H12.4, RP11-499P1.1, AC006499.4, ARL2BPP4, RP11-602M11.4, RPL7P39, RP11-393M18.5, FMO10P, RP11-641C17.3, FSCN1P1, RP11-49G2.4, MROH9, OR13A1, RP11-706C16.13, RP3-481F12.1, PRAMEF9, AP000648.6,
FMO8P, ARAFP3, NUDT19P5, RP11-269M20.2, DEFB133, DUX4L1, DUX4L2, DUX4L3, DUX4L5, DUX4L6, RP11-819M15.1, RPS3AP17, SNX18P7, U91328.2, RP11-708L7.9, RP11-390G14.1, RP11-415H23.4, TRIAP1P1, RP11-746P2.6, RP11-165N19.2, NR5A1, NMD3P1, DDN, RP11-119H12.5, RP11-432I13.6,
MARK2P15, RP1-66H9.1, DPRXP2, H4C10P, RP13-395E19.4, C9orf43, CBLIF, PRAMEF26, TRIM60P17, RP11-365D9.1, MTCO3P15, NPFF, SUMO2P14, LRRC26, F12, CCNL2P1, RP11-479I16.2, RP11-735A19.2, HMGB1P46, TSACC, RP11-351E7.2, RP11-261B23.1, RP1-62D2.4, RP11-224O19.4, MTATP6P30,
RAP1BP2, OR2W6P, RP11-577H5.1, RP11-71H17.1, SNX18P25, NDUFAF4P4, HNRNPLP2, KRT18P7, ASCL5, SLC66A2P1, RPL4P2, CRISP2, CTD-2266L18.1, TCF24, RP11-445P19.2, RP11-449H3.2, SMC6, ADH5P3, CTD-2560C21.1, GPR151, CTD-2651C21.3, AL162151.3, CTD-2285G11.1, CTD-2526L21.3, RP11-432M8.8,
GTF3AP5, PPIHP1, FKBP1AP3, PFN1P3, RP11-810D13.1, MTND1P36, RP11-423F24.3, EIF1P1, RP11-214O14.1, MTND5P40, RCC2P6, GS1-124K5.8, RP11-432I13.5, AC090625.1, FDPSP1, AC090945.1, FRG1KP, VENTXP3, RP11-107P7.1, CH17-270A2.2, RP11-422P24.9, RP3-366N23.4, CYCSP29, EGR4, RP11-18B3.2,
EDDM3CP, RP11-534P19.1, HTR6, AC005741.2, RP11-436M15.1, RP11-241F15.10, TGIF2P1, RP11-484M3.5, RP11-1217F2.22, RPL5P8, FOXD4L4, RP11-406H23.5, EIF4A1P11, CICP5, AC243790.1, RPL30P7, MYCN, OR13Z3P, RP11-324E6.4, PSMA3P1, RP11-63K6.1, AC080002.1, RP11-5A11.2, RP11-134G8.2, RP11-613M10.8,
NUPR2, FMO11P, AC006499.1, CTD-2270N23.1, SSU72L6, DUSP2, GS1-111G14.1, AC005229.5, RP11-478C6.2, RP11-746P2.3, RP11-261B23.2, RP11-480G3.1, PPAT, IFIT1P1, ZC3H11B, DDX1, GABRA5, RP11-296O14.2, COQ10BP2, RP11-956A19.1, SUMO2P19, DUTP1, SUN3, RP1-228P16.1, RP11-1H8.1,
SCOCP1, RP11-334A14.2, RP11-39E3.4, CR392000.1, RP11-895M11.2, PUS7, OSTCP8, FAAHP1, AC055733.1, CTC-422A18.2, RP11-493G17.4, MTATP6P15, FAM43B, NBAS, RP11-430C7.2, OR2B2, DOCK8-AS1, RP11-293A21.2, RP11-288D15.1, AC124312.1, RHOQP1, RP11-50D9.4, LIN28B, MTCO1P15, RP11-345I18.4,
RP11-340I6.4, KCNK5, PRR23B, RBBP4P1, ZMYND19P1, LDHAL6FP, TBC1D4, GJC2, RP11-313C15.2, RPS7P7, CALHM6, MS4A13, ZDHHC22, RBPMS2P1, CYP27B1, DPRXP1, KCNF1, RP11-39E3.5, SNRPBP1, PFN1P6, RP11-567G24.1, RP11-15D14.1, RP11-9E13.4, RP4-581O6.1, DUX4L50,
AURKAP1, LYPD2, TRAF3, AC073415.2, ABCF2P2, RP11-234N17.1, HMGB3P4, RP11-651K21.1, RP13-395E19.2, OSTCP1, BRD7P4, RP1-39G22.4, ETV3L, FAM201B, RP11-535M15.2, RP11-637O19.3, KARS1P1, ENPP7P4, CRYZP2, ZDHHC23, CTD-2302E22.5, RPL7AP2, NOLC1, RP11-367O10.1, OCLM,
DUTP6, RP11-592H6.3, RP11-109N23.6, RP11-458I4.2, RP11-392O18.2, PNPLA1, FAM163A, GEMIN5, GEN1, AC064850.4, DFFBP1, RP11-33E24.3, HLX, AC079355.1, RP4-595K12.1, OR13Z1P, RP11-262H14.5, TRBV29OR9-2, FBXL21P, CIMIP2C, LRRIQ3, RP11-578F21.1, RP5-994D16.12, NKX1-1, LHX3
